Organism: Xenopus laevis
Source: Gene Ontology annotations
Aspect: molecular function
Evidence codes: IEA electronic annotation

Genes annotated directly (1):
- asl.L: enables, IEA

GO term: argininosuccinate lyase activity
Catalysis of the reaction: N-(L-arginino)succinate = fumarate + L-arginine.
Identifier: GO:0004056
Parent terms: is a amidine-lyase activity
